Organism: Homo sapiens
Source: ChEA3 tissue library, all tissues
Content: genes co-expressed with the factor in samples of this tissue

Co-expressed genes (300):
TCF4, DMXL2, LYST, CELF2, MEF2C, MYCBP2, DOCK10, IRAK3, NKTR, RASSF2, ANKRD44, AMER2, AOAH, EPHA5, MACF1, HERC1, NCKAP1L, DOCK8, SYNE1, PTPRE, ZBTB18, VPS13C, TET2, WDFY3, AGTPBP1,
NAIP, BLTP1, DOCK2, CYBB, DOCK11, GPCPD1, ATM, PCNX1, AKAP13, MED13L, USP15, SSH2, GAB2, CCDC88A, CTSS, AP000769.1, MYT1L, ADGRE2, TLR4, SMCHD1, DENND5A, CFLAR, TLR2, BACH1, MPEG1,
UTRN, PIK3CG, JAK2, RICTOR, DDX60L, ARHGAP26, PTPRC, EMILIN2, DLG2, MS4A7, PLXDC2, P2RX7, TMEM14EP, KMT2E, CLEC12A, FRY, ST8SIA5, MTURN, SMG1, TCP11L2, ARAP2, DNM3, FCGR2C, QKI, NIN,
MARF1, RNF213, ARHGAP21, SNRK, AKT3, LRRK2, PTPRD, ANK2, ANKRD36, OGFRL1, NCOA1, DSCAML1, CD300E, GRIA1, SECISBP2L, CLEC7A, MARCHF1, FRYL, TFEC, SAMHD1, CEP170, ZC3H12C, PRDM2, ARPP21, SLC12A6,
MBNL1, HECA, DENND3, FRMD4B, LYN, SNCA, BCL11B, TMOD2, PARP14, KDM7A, CLASP2, CD84, SLAIN1, KIDINS220, TMEM170B, CCR1, JMJD1C, PTPRJ, TMEM270, TBXAS1, UNC79, SCLT1, SLFN12L, DOCK4, EVI2A,
CR1, GAS7, SORL1, IL17RA, SPAG9, DPYD, FGL2, MOBP, FYB1, EPB41, NLRP3, TLR1, BNIP3L, XRN1, REL, BOD1L1, KMT2C, SPG11, MTMR10, XAF1, BRINP2, TRANK1, SYNE3, ATP8B4, PIK3AP1,
CSGALNACT2, VPS13D, PLEK, FNTA, APC, TRIM58, CD86, TLR8, VIP, PHACTR3, CHST11, TIGD1, ASPA, THEMIS2, ALPK1, RPAP2, CYRIA, STX11, ANKRD12, CYLD, ERMN, SOS2, RP11-437B10.1, PRKCB, ARHGEF6,
TBR1, RIOK3, NCF2, SMG1P1, PXK, NOTCH2NLA, CTTNBP2, MAP3K1, LYZ, MCTP1, DOCK5, MYO5A, ATP8A1, PARP8, VPS13B, MORC3, LCOR, ERBIN, CD302, OPALIN, INSYN2B, PAG1, WIPF1, SLC24A2, CYB5R4,
SYK, ZSWIM6, SIGLEC9, MS4A6A, BMP2K, GVINP1, NRXN1, AC013264.1, OGA, RNF130, ARID1B, APOL6, PLXNC1, MKRN1, PIP4K2A, STK4, PLCB2, NPL, CSF1R, NBPF19, BIRC6, ITGA4, PCDH9, N4BP2L2, MPPED1,
SLC4A5, FGD2, ITPR2, RC3H1, MDM4, IGSF6, KAT2B, NUDT3, C3AR1, PIKFYVE, HCK, RUNX1, GNG2, PIK3R1, FCGR1BP, KCNV1, ANKS1B, DDHD1, GOLGA5P1, DNM1P47, GRIN2B, ROCK1, SOD2, RELT, SMARCA2,
CEP350, PPFIA2, FCHSD2, RP11-455G16.1, AHNAK, ITGAX, MARCHF8, MAP3K5, CHD2, PAK5, MEGF9, SLC44A1, RIPOR2, TREM1, ITGAM, RNF169, RP3-403A15.1, USP33, ELF2, RAPGEF2, MTND5P32, SGIP1, BMP3, ANKRD28, RP11-632K20.7,
LIPN, HELB, SIK3, SHTN1, MYO9B, KLF7, NEUROD6, PARVG, PIK3R5, SFMBT2, FCGR1A, MBD5, TTLL7, FRK, FBXL5, RP11-225N10.3, ZNF280D, AIF1, TRIM22, ZNF292, ATP2B1, MAP3K2, PEX5L, PICALM, USP34

Transcription factor: ZEB2 (zinc finger E-box binding homeobox 2)
